Curated Gene Ontology annotations of one organism
Evidence codes: ISS sequence or structural similarity

DNA polymerase activity (molecular function, GO:0034061)
- 53 (DNA-directed DNA polymerase): enables, ISS

Organism: Escherichia phage phiEco32
